Relations of Homo sapiens MIR101-2 in curated interaction databases, through Pathway Commons

MIR101-2 interacts with AGO2 (BioGRID) [PMID 32379981].